microRNA set: AAAGCUG
Species: Homo sapiens
Database: miEAA, miRBase Seed family mature

microRNAs (5):
- hsa-miR-320a-3p
- hsa-miR-320b
- hsa-miR-320c
- hsa-miR-320d
- hsa-miR-4429
